Organism: Sus scrofa
Source: Gene Ontology annotations
Aspect: molecular function
Evidence codes: IBA biological aspect of ancestor; IEA electronic annotation

Genes annotated directly (2):
- VKORC1L1 (vitamin K epoxide reductase complex subunit 1 like 1): enables, IEA
- VKORC1 (vitamin K epoxide reductase complex subunit 1): enables, IEA; IBA

GO term: vitamin-K-epoxide reductase (warfarin-sensitive) activity
Catalysis of the reaction: phylloquinol + a protein with a disulfide bond = phylloquinone + a protein with reduced L-cysteine residues.
Identifier: GO:0047057
Parent terms: is a oxidoreductase activity, acting on CH or CH2 groups, disulfide as acceptor
